# regulation of receptor signaling pathway via JAK-STAT (GO:0046425)

Organism: Mus musculus
Source: miEAA, GO Annotations indirect mature

microRNAs (17):
mmu-let-7b-5p, mmu-miR-1192, mmu-miR-124-3p, mmu-miR-146a-5p, mmu-miR-155-3p, mmu-miR-155-5p, mmu-miR-185-5p, mmu-miR-1a-3p, mmu-miR-204-5p, mmu-miR-23b-3p, mmu-miR-26a-5p, mmu-miR-3065-5p, mmu-miR-3473a, mmu-miR-495-3p, mmu-miR-7b-5p, mmu-miR-882, mmu-miR-9-5p
